# neuregulin receptor activity (GO:0038131)

Organism: Mus musculus
Source: miEAA, GO Annotations indirect mature

microRNAs (5):
- mmu-miR-22-3p
- mmu-miR-30e-5p
- mmu-miR-146a-3p
- mmu-miR-17-5p
- mmu-miR-7b-5p
